DNA IR-Double Strand Breaks (DSBs) and cellular response via ATM
Homo sapiens, miEAA, miRPathDB WikiPathways mature

microRNAs (37):
- hsa-miR-1225-3p
- hsa-miR-1228-5p
- hsa-miR-125b-5p
- hsa-miR-1322
- hsa-miR-138-5p
- hsa-miR-146a-5p
- hsa-miR-185-5p
- hsa-miR-18a-5p
- hsa-miR-193b-3p
- hsa-miR-21-5p
- hsa-miR-221-3p
- hsa-miR-223-3p
- hsa-miR-24-3p
- hsa-miR-26a-5p
- hsa-miR-30a-5p
- hsa-miR-34a-5p
- hsa-miR-376c-3p
- hsa-miR-3940-3p
- hsa-miR-4697-3p
- hsa-miR-4720-5p
- hsa-miR-4747-3p
- hsa-miR-4781-5p
- hsa-miR-4799-3p
- hsa-miR-483-3p
- hsa-miR-491-5p
- hsa-miR-492
- hsa-miR-505-3p
- hsa-miR-542-3p
- hsa-miR-5588-5p
- hsa-miR-572
- hsa-miR-605-5p
- hsa-miR-6074
- hsa-miR-663a
- hsa-miR-7975
- hsa-miR-92a-1-5p
- hsa-miR-99a-3p
- hsa-miR-99b-3p
